serotonin binding
Rattus norvegicus, Gene Ontology annotations

Binding to serotonin (5-hydroxytryptamine), a monoamine neurotransmitter occurring in the peripheral and central nervous systems, also having hormonal properties.

Identifier: GO:0051378
Synonyms: 5-hydroxytryptamine binding
Parent terms: is a cation binding; is a amine binding; is a heterocyclic compound binding
Aspect: molecular function
Evidence codes: IBA biological aspect of ancestor; IDA direct assay; IEA electronic annotation; IMP mutant phenotype; ISO sequence orthology; ISS sequence or structural similarity

Genes annotated directly (6):
- Htr1a (5-hydroxytryptamine receptor 1A): enables, IDA PMID:8271204; IBA
- Htr2a (5-hydroxytryptamine receptor 2A): enables, IEA; ISO
- Htr2b (5-hydroxytryptamine receptor 2B): enables, IDA PMID:1505525; ISS; IEA; ISO
- Htr4 (5-hydroxytryptamine receptor 4): enables, IBA
- Maoa (monoamine oxidase A): enables, IDA PMID:11263670; IDA PMID:11754741; IMP PMID:11754741
- Slc6a4 (solute carrier family 6 member 4): enables, ISS; IBA; IEA; ISO

Genes annotated directly: enables, ISO (5):
Htr1b Htr1d Htr1f Htr2c Htr3a
